Organism: Homo sapiens
Source: Harmonizome dataset Reactome Pathways 2014
Set type: pathway

Genes (24):
- PPP2CB (protein phosphatase 2 catalytic subunit beta)
- PDE4C (phosphodiesterase 4C)
- PRKAR1B (protein kinase cAMP-dependent type I regulatory subunit beta)
- PPP3CA (protein phosphatase 3 catalytic subunit alpha)
- PPP3R1 (protein phosphatase 3 regulatory subunit B, alpha)
- PDE4B (phosphodiesterase 4B)
- CDK5 (cyclin dependent kinase 5)
- PPP2R5D (protein phosphatase 2 regulatory subunit B'delta)
- CALM1 (calmodulin 1)
- PDE4A (phosphodiesterase 4A)
- PPP3CB (protein phosphatase 3 catalytic subunit beta)
- PPP1R1B (protein phosphatase 1 regulatory inhibitor subunit 1B)
- PRKAR2B (protein kinase cAMP-dependent type II regulatory subunit beta)
- PPP2CA (protein phosphatase 2 catalytic subunit alpha)
- PRKAR2A (protein kinase cAMP-dependent type II regulatory subunit alpha)
- PPP3CC (protein phosphatase 3 catalytic subunit gamma)
- PPP2R1A (protein phosphatase 2 scaffold subunit Aalpha)
- PRKACA (protein kinase cAMP-activated catalytic subunit alpha)
- PRKACG (protein kinase cAMP-activated catalytic subunit gamma)
- PRKAR1A (protein kinase cAMP-dependent type I regulatory subunit alpha)
- PRKACB (protein kinase cAMP-activated catalytic subunit beta)
- PPP1CA (protein phosphatase 1 catalytic subunit alpha)
- PDE4D (phosphodiesterase 4D)
- PPP2R1B (protein phosphatase 2 scaffold subunit Abeta)

Gene list: DARPP-32 events
Link: http://www.reactome.org/PathwayBrowser/#/R-HSA-180024
